Organism: Homo sapiens
Source: Harmonizome dataset CTD Gene-Chemical Interactions
Set type: chemical
Association: gene-chemical associations by manual literature curation
Measurement: association by literature curation

Genes (22):
- AKT1 (AKT serine/threonine kinase 1)
- BAD (BCL2 associated agonist of cell death)
- BAX (BCL2 associated X, apoptosis regulator)
- BCL2 (BCL2 apoptosis regulator)
- BCL2L1 (BCL2 like 1)
- BIRC5 (baculoviral IAP repeat containing 5)
- CASP3 (caspase 3)
- CASP9 (caspase 9)
- CXCL8 (C-X-C motif chemokine ligand 8)
- IL3 (interleukin 3)
- MAPK1 (mitogen-activated protein kinase 1)
- MAPK3 (mitogen-activated protein kinase 3)
- MMP2 (matrix metallopeptidase 2)
- MMP9 (matrix metallopeptidase 9)
- PARP1 (poly(ADP-ribose) polymerase 1)
- PRKCA (protein kinase C alpha)
- PRKCD (protein kinase C delta)
- TGFB1 (transforming growth factor beta 1)
- TIMP1 (TIMP metallopeptidase inhibitor 1)
- TIMP2 (TIMP metallopeptidase inhibitor 2)
- TNF (tumor necrosis factor)
- XIAP (X-linked inhibitor of apoptosis)

Gene set: tetracycline CMT-3
Link: http://ctdbase.org/detail.go?type=chem&acc=C117155
